[5-(6-amino-9h-purin-9-yl)-3,4-dihydroxytetrahydro-2-furanyl]methyl-(3,4,5-trihydroxytetrahydro-2-furanyl)methyldihydrogen-diphosphat
Homo sapiens, DSigDB

Evidence: text mining of abstracts

Genes named with it (10):
- APRT (adenine phosphoribosyltransferase): PMID 22232170, 21598001, 20650899, 24294958, 21135052, 20176146
- ATP1A3 (ATPase Na+/K+ transporting subunit alpha 3): PMID 21870254, 20122899, 22854955, 22339640, 23357755, 21840394
- ATP8A2 (ATPase phospholipid transporting 8A2): PMID 23831359, 21598001, 23279315, 24579667, 22371476, 22476980
- NDUFA5 (NADH:ubiquinone oxidoreductase subunit A5): PMID 20181750, 20448465, 22068106, 22102810, 21664911, 21362626
- PARG (poly(ADP-ribose) glycohydrolase): PMID 24465839, 23917065, 23251397, 23524370, 21870275, 20079708
- PARP2 (poly(ADP-ribose) polymerase 2): PMID 23474712, 22985748, 22431722, 24689236, 20459590, 22391446
- PGAP1 (post-GPI attachment to proteins inositol deacylase 1): PMID 22219339, 24721563, 22020217, 20388721, 20388721, 21561406
- SLC52A2 (solute carrier family 52 member 2): PMID 23711178, 24920161, 21870276, 21705688, 21719015, 21420942
- TRPM2 (transient receptor potential cation channel subfamily M member 2): PMID 22219339, 24756715, 21753080, 24553864, 24304219, 21900507
- WDTC1 (WD and tetratricopeptide repeats 1): PMID 22869598, 22402301, 22371476, 21664911, 22351627, 22266671
